# CP67-MEL

Organism: Homo sapiens
Source: Harmonizome dataset COSMIC Cell Line Gene CNV Profiles
Set type: cell line
Association: gene-cell line associations by copy number variation of gene across cell lines
Measurement: copy number variation by microarray

High copy number (1):
LOC340107

Low copy number (15):
LRRC37A4P ATAD1 CFL1P1 KLLN PTEN LRRC37A3 ARL17A KLHL9 ELAVL2 IFNA6 IFNA13 IFNA2 IFNA8 IFNA1 BTNL3
